# CSNK1A1L (casein kinase 1 alpha 1 like)

Organism: Homo sapiens
Source: KEA3, ARCHS4.coexp library
Content: genes co-expressed with the kinase across public RNA-seq samples

Co-expressed genes (300):
ACTBL2, ACTBP11, ACTBP2, ACTN4P1, ACTR3P3, ADAM30, ADGRE3, AKR1B10P1, ALDOAP2, ALPK1, ANKRD33, ANKRD44, ANP32BP3, AQP9, ARHGAP26, ARL11, ATP5F1BP1, ATP5MC2P1, BTBD7, BTF3P7, BTF3P9, CCT4P1, CD27, CDV3P1, CEACAM3,
CIMAP2, CLEC7A, CNN2P10, COL10A1, COX5BP1, CPPED1, CR1, CWH43, CXCR2, CYB5R4, CYCSP48, CYP4F3, DCAF12, DDX60L, DNAJC19P3, DOCK11, DOCK8, DRP2, EEF1A1P10, EEF1A1P12, EEF1A1P15, EEF1A1P16, EEF1A1P17, EEF1A1P22, EEF1A1P24,
EEF1A1P27, EEF1A1P5, EEF1A1P7, EEF1B2P2, EEF1GP3, EIF4A1P6, EPB41, EPHX3, FAUP1, FCGR3B, FOXP2, FPR2, FYB1, GAPDHP29, GAPDHP37, GAPDHP41, GAPDHP44, GAPDHP51, GAPDHP58, GAPDHP63, GAPDHP65, GCA, GLT1D1, GLUD1P2, GMFG,
GNAI2P1, GSG1, GVINP1, GZMA, H3-5, HCG27, HCST, HDAC1P1, HMGA1P6, HNRNPA1L3, HNRNPA1P18, HNRNPA1P29, HNRNPA1P43, HNRNPA1P56, HNRNPA1P64, HNRNPA1P74, HNRNPA3P13, HNRNPA3P15, HNRNPCP10, HNRNPCP4, HNRNPH1P2, HNRNPH1P3, HNRNPKP1, HSP90AA5P, HSP90AB3P,
HSP90AB6P, HSPE1P18, HTR5BP, IGKV1-22, IGKV1D-22, IGLV7-35, IL32, INPP4A, INSRR, JAML, KRT17P3, KRT8P23, KRT8P35, KRT8P5, KRT8P7, KY, LRRK2, LSP1P1, LYN, LYST, MCTP2, MEFV, MEGF9, MGAM, MKRN1,
MNDA, MORF4L1P6, MSNP1, MTCO2P5, MTHFD2P7, MTND4LP17, MTND5P8, MTND6P24, MXD1, MYL6P2, MYL6P5, NACA3P, NACAP6, NAMPT, NCF2, NHSL2, NIBAN1, NLRC4, NLRP12, NPM1P34, NPM1P43, NPM1P46, NPM1P49, NPM1P8, NUCLEOLINP2,
NUTF2P7, OR2J3, OR4A6P, OR6C1, P2RY13, PFN1P1, PFN1P10, PFN1P11, PGAM1P10, PGAM1P2, PGK1P2, PKMP1, PKMP2, PKMP4, PLAC1, PLXNC1, POTEJ, POTEKP, PPIAL4C, PPIAL4F, PPIAP21, PPIAP9, PRAMEF1, PRAMEF13, PRKAR1AP1,
PROK2, PRORY, PROX2, PSAT1P2, PTPRC, R3HDM2P2, RAD23BP2, RANP5, RANP6, RASSF2, RBM22P3, RCC2P4, RESF1, RIPOR2, RNF149, RPL10L, RPL10P1, RPL12P44, RPL13AP23, RPL15P20, RPL17P51, RPL18AP15, RPL18AP16, RPL18P13, RPL21P33,
RPL21P41, RPL23AP57, RPL23AP61, RPL29P24, RPL31P11, RPL34P27, RPL35AP32, RPL35P2, RPL35P5, RPL36AP45, RPL36AP6, RPL3P1, RPL4P3, RPL4P4, RPL5P22, RPL5P29, RPL7AP38, RPL7AP56, RPL7AP66, RPL7P35, RPL7P44, RPL7P5, RPL7P6, RPLP0P11, RPLP0P6,
RPLP1P6, RPS15AP25, RPS15AP9, RPS15P5, RPS17P2, RPS19P1, RPS23P7, RPS26P15, RPS26P2, RPS26P28, RPS26P31, RPS26P47, RPS2P41, RPS3AP24, RPS4XP21, RPS4XP6, RPS6P2, RPS8P3, RPS8P6, RPSAP11, RPSAP25, RPSAP28, RPSAP31, SAR1AP1, SERPINE4P,
SERPINH1P1, SH3RF2, SLC25A37, SLC25A5P5, SMARCE1P7, SMCHD1, SMIM10, SNRPGP8, SORL1, SPATA20P1, SPMIP11, SPMIP9, SSH2, STEAP4, TBR1, TCP11L2, TECRP2, TIGD2, TINAG, TLR1, TLR4, TLR6, TLR8, TM2D2, TMEM154,
TMSB10P1, TMSB4XP1, TMSB4XP2, TMSB4XP8, TNFRSF10C, TOMM22P2, TPTE2, TRAF3IP3, TRANK1, TRBJ2-1, TRBJ2-7, TSPY20P, TUBAP2, TUBB4BP7, TUBB8P6, TUT7, UBBP1, UBBP4, USP15, VDAC1P10, VDAC1P11, VNN2, VNN3P, WBP1LP7, WDR82P2
